Organism: Macaca mulatta
Source: Gene Ontology annotations
Aspect: biological process
Evidence codes: IEA electronic annotation

Genes annotated directly: involved in, IEA (4):
- PTH (parathyroid hormone)
- CD244 (CD244 molecule)
- SNCA (synuclein alpha)
- AVPR1B (arginine vasopressin receptor 1B)

Further genes annotated to more specific terms (3):
LHCGR, GPER1, P2RY6

GO term: positive regulation of inositol phosphate biosynthetic process
Any process that increases the rate, frequency or extent of inositol phosphate biosynthesis. Inositol phosphate biosynthetic processes are the chemical reactions and pathways resulting in the formation of an inositol phosphate, 1,2,3,4,5,6-cyclohexanehexol, with one or more phosphate groups attached.
Identifier: GO:0060732
Parent terms: is a positive regulation of phosphorus metabolic process; is a regulation of inositol phosphate biosynthetic process; is a positive regulation of carbohydrate metabolic process; is a positive regulation of alcohol biosynthetic process
Regulates: positively regulates inositol phosphate biosynthetic process
Child terms with annotated genes: positive regulation of inositol trisphosphate biosynthetic process (3)
